Gene set: Abnormal Spinal Cord Interneuron Morphology MP:0004100
Species: Mus musculus
Database: Enrichr library MGI Mammalian Phenotype Level 4 2024
Set type: genes associated with a phenotype
Resource: http://www.informatics.jax.org/

Genes (10):
- Zc4h2 (zinc finger, C4H2 domain containing)
- Cux2 (cut-like homeobox 2)
- Dmrt3 (doublesex and mab-3 related transcription factor 3)
- Vsx2 (visual system homeobox 2)
- Chn1 (chimerin 1)
- Shh (sonic hedgehog signaling molecule)
- Draxin (dorsal inhibitory axon guidance protein)
- Tk2 (thymidine kinase 2, mitochondrial)
- Isl1 (ISL1 transcription factor, LIM/homeodomain)
- Vit (vitrin)
